Organism: Homo sapiens
Source: Enrichr library Rummagene transcription factors
Set type: gene sets mined from supplementary tables of open-access papers
Resource: https://rummagene.com/

Genes (52):
- PRR13 (proline rich 13)
- OR6C1 (olfactory receptor family 6 subfamily C member 1)
- OR6C3 (olfactory receptor family 6 subfamily C member 3)
- OR6C76 (olfactory receptor family 6 subfamily C member 76)
- TARBP2 (TARBP2 subunit of RISC loading complex)
- OR6C70 (olfactory receptor family 6 subfamily C member 70)
- NEUROD4 (neuronal differentiation 4)
- HOXC13 (homeobox C13)
- AMHR2 (anti-Mullerian hormone receptor type 2)
- HOXC10 (homeobox C10)
- PPP1R1A (protein phosphatase 1 regulatory inhibitor subunit 1A)
- TESPA1 (thymocyte expressed, positive selection associated 1)
- NFE2 (nuclear factor, erythroid 2)
- HOXC5 (homeobox C5)
- OR6C74 (olfactory receptor family 6 subfamily C member 74)
- PFDN5 (prefoldin subunit 5)
- OR9K2 (olfactory receptor family 9 subfamily K member 2)
- HOXC4 (homeobox C4)
- MYG1 (MYG1 exonuclease)
- OR6C6 (olfactory receptor family 6 subfamily C member 6)
- ITGA5 (integrin subunit alpha 5)
- ZNF385A (zinc finger protein 385A)
- GPR84 (G protein-coupled receptor 84)
- HOXC8 (homeobox C8)
- HOXC11 (homeobox C11)
- ATP5MC2 (ATP synthase membrane subunit c locus 2)
- SLC61A1 (solute carrier family 61 member 1)
- HOXC9 (homeobox C9)
- AAAS (aladin WD repeat nucleoporin)
- GTSF1 (gametocyte specific factor 1)
- HNRNPA1L2 (heterogeneous nuclear ribonucleoprotein A1 like 2)
- OR6C65 (olfactory receptor family 6 subfamily C member 65)
- ATF7 (activating transcription factor 7)
- CALCOCO1 (calcium binding and coiled-coil domain 1)
- HNRNPA1 (heterogeneous nuclear ribonucleoprotein A1)
- COPZ1 (coat protein complex I subunit zeta 1)
- HOXC6 (homeobox C6)
- PCBP2 (poly(rC) binding protein 2)
- RARG (retinoic acid receptor gamma)
- NCKAP1L (NCK associated protein 1 like)
- MAP3K12 (mitogen-activated protein kinase kinase kinase 12)
- SMUG1 (single-strand-selective monofunctional uracil-DNA glycosylase 1)
- HOXC12 (homeobox C12)
- NPFF (neuropeptide FF-amide peptide precursor)
- SP1 (Sp1 transcription factor)
- PDE1B (phosphodiesterase 1B)
- OR6C2 (olfactory receptor family 6 subfamily C member 2)
- ESPL1 (extra spindle pole bodies like 1, separase)
- HNRNPA1L3 (heterogeneous nuclear ribonucleoprotein A1 like 3)
- SP7 (Sp7 transcription factor)
- OR6C75 (olfactory receptor family 6 subfamily C member 75)
- CBX5 (chromobox 5)

Gene list: PMC3348545-NIHMS263168-supplement-3.pdf-299-RARG RARG
Study: PMC3348545
